Organism: Homo sapiens
Source: miEAA, NPInter mature

microRNAs (16):
- hsa-miR-1226-3p
- hsa-miR-130a-3p
- hsa-miR-2115-3p
- hsa-miR-6088
- hsa-miR-449b-3p
- hsa-miR-4770
- hsa-miR-1283
- hsa-miR-668-3p
- hsa-miR-23a-3p
- hsa-miR-1279
- hsa-miR-23b-3p
- hsa-miR-642a-5p
- hsa-miR-143-3p
- hsa-miR-186-3p
- hsa-miR-466
- hsa-miR-4268

microRNA set: ZC3H8
